s6k1
Homo sapiens, Harmonizome dataset GeneRIF Biological Term Annotations

Set type: biological term
Association: gene-biological term associations from literature-supported statements describing functions of genes
Measurement: association by literature curation

Genes (46):
TSC2, POLDIP3, PDCD4, F3, GSK3B, RPS6KB1, PHLPP1, TP53, TLR2, TSC1, URI1, CSNK2B, PIK3C3, TP63, RPS6KA1, RPTOR, CDK1, FOXO1, AKT1S1, SIRT1, PDGFRB, GSK3A, EIF4EBP1, ARG2, MAP3K7,
ESR1, PPP1CC, RPS6KB2, YY1, TLR4, FOXO4, AKT1, PHLPP2, RHOA, IRS1, EIF4E2, PRR5, MDM2, RPS6KA2, MTOR, BTRC, RAC1, RICTOR, TNF, IKBKB, SIRT2
